Transcription factor: ZNF749 (zinc finger protein 749)
Species: Homo sapiens
Database: ChEA3 tissue library, fibroblast
Content: genes co-expressed with the factor in samples of this tissue

Co-expressed genes (300):
CCT2, PARP4P3, UTP18, C1QBP, CICP26, RPL31P56, OCSTAMP, G3BP1, SMS, AC007064.25, SNRNP40, ATXN3L, YWHAQ, PTPN2P2, ZNF695, CTC-830E23.1, RAN, OR4F15, NDUFAB1, CDO1, HSPD1, HSPE1, PSMD14, RPS13, SRSF1,
ILF2, CCT4, THOC3, DNAAF2, LDHB, TOMM20P3, PPP2CA, GLO1, HOXB6, GGCT, RP11-123N4.4, PANX3, CMAS, GLRX3, DCUN1D5, TAF4B, DASS-161H22.6, RP11-578F21.2, CHCHD3, RP11-578F21.6, VDAC2, PPIA, MTND2P40, CCT6A, CNBP,
RP11-231N9.1, UQCRH, EIF4A1, CCNJ, TAF9BP1, HSP90AB1, AGPAT5, NPM1, CYC1, FAM169A, PPIL1, SINHCAF, HMGN1, TIMM23, KIFBP, DCP2, SRPK1, PSMB1, EPB41L4B, TUNAR, USP44, RP11-423H2.1, PYURF, SNRPN, AP1S2,
MRPL3, NDC1, POLR2G, SLC25A47, GCSHP5, PUS7, SSBP1, DHX15, ENOPH1, HACD3, G3BP2, VSNL1, MRPS26, XRCC5, AC011043.1, SMN2, HSPA8, SNRPB, ATP6V1G2-DDX39B, CDC123, RBBP7, WDCP, TFAM, NFE2L3, JPT1,
AZIN1, ATG3, LIN28B, CCT8, PSMA7, PPIH, CSE1L, MTRNR2L12, RP4-539M6.19, TMX2, IGF2BP1, NAA50, MPPED1, HASPIN, STRBP, COA4, RP11-255H23.2, MTFP1, BNIP3P42, ARHGAP19, HDHD5, RBM27, NUP205, CNN3, TTLL4,
PLS1, SLC25A13, ALG10, SF3B6, H2BC14, TOMM6, RPS27, UNC50, GRID2, VDAC1, ZNF730, CCT5, SET, PSMD10, MRPL18, ZNF92, USP39, HTR7, MED12L, KLHL23, NIFK, NUP155, XRCC6, DPY30, MRPL9,
FHIP1A, ELOF1, NCBP2AS2, HDAC2, ORC1, ESRP1, TTC9, DENR, ACTL6A, PDCD2L, GALE, H1-6, DTL, ZNF93, TEX10, NOP10, ARPC5, ZNF770, FBXO34, TMSB4X, CCDC51, NUDCD1, PSPHP1, EMC6, TRIM71,
DPM1, MTX2, NDUFA8, EIF4A3, HNRNPC, PRMT5, RUVBL1, KDM6A, PMF1, PRMT1, LYSMD2, MCM10, PIM2, TCP1, NXT1, CEBPZ, SNRPD2, PRKCQ, PSMA6, VWDE, HOMER1, ARL5B, NR6A1, CECR2, SAAL1,
TDRP, RPL31, CHD7, PPP1CC, STRAP, WNK3, ANAPC1, GS1-111G14.1, PPAT, MIS12, COQ9, CCT3, DCPH1, HAUS6, TDRKH, GSTO1, UNG, GNG5, TET1, CXADR, P2RY1, POLR3G, SLC25A3, UBB, USP10,
MRPS34, PPA1, CHCHD2, CCT7, H1-3, GLMN, PRDX1, TLCD1, OSBPL9P2, SRSF7, PRKDC, SUB1, AIF1L, CTNNB1, RNF2, PRELID1, MARS2, HSPA14, CENPV, DAD1, EIF3M, AC010970.2, NUP35, PSMA1, HLA-DPB2,
CTD-2561J22.2, NME1, POLR1B, SEPHS1, DGKK, MASTL, GCNT2, PRMT3, LIN28A, HOXB2, CAPRIN1, GPBP1, TXLNG, TRIM24, BLM, NHP2, FBXO28, BCCIP, FNBP1L, MTRNR2L8, NDUFAF4P3, KDM1A, DTD1, TSEN15, GFPT2,
RBM12, CRIP3, LRRC17, URB2, PET117, PSMD13, NDUFS5, UBA2, WDR75, RP11-565P22.6, ETV4, POP7, SALL2, ZNF146, MRPL15, LYPLA1, ADGRV1, FLAD1, TXNDC12, RFWD3, ZBTB39, DNPH1, CD24, CCDC88C, PSMA4
